Organism: Mus musculus
Source: MSigDB 2026.2.Mm, Mammalian Phenotype Ontology

Members (25):
- Cd74 (CD74 antigen (invariant polypeptide of major histocompatibility complex, class II antigen-associated))
- Ciita (class II transactivator)
- Csf2 (colony stimulating factor 2 (granulocyte-macrophage))
- H2-Aa (histocompatibility 2, class II antigen A, alpha)
- H2-Ab1 (histocompatibility 2, class II antigen A, beta 1)
- H2-DMa (histocompatibility 2, class II, locus DMa)
- H2-Oa (histocompatibility 2, O region alpha locus)
- H2-Ob (histocompatibility 2, O region beta locus)
- Ifng (interferon gamma)
- Il10 (interleukin 10)
- Il2 (interleukin 2)
- Lyn (Lyn proto-oncogene, Src family tyrosine kinase)
- Marchf1 (membrane associated ring-CH-type finger 1)
- Nup98 (nucleoporin 98)
- Plpp6 (phospholipid phosphatase 6)
- Prkdc (protein kinase, DNA activated, catalytic polypeptide)
- Rag1 (recombination activating 1)
- Rfx5 (regulatory factor X, 5 (influences HLA class II expression))
- Stat1 (signal transducer and activator of transcription 1)
- Stat2 (signal transducer and activator of transcription 2)
- Stat6 (signal transducer and activator of transcription 6)
- Sting1 (stimulator of interferon response cGAMP interactor 1)
- Tirap (toll-interleukin 1 receptor (TIR) domain-containing adaptor protein)
- Tlr4 (toll-like receptor 4)
- Unc93b1 (unc-93 homolog B1, TLR signaling regulator)

Set: MP_ABNORMAL_ANTIGEN_PRESENTATION_VIA_MHC_CLASS_II
anomaly in the process by which peptide, bound to major histocompatibility complex class II, is presented to lymphocytes at the surface of antigen presenting cells
Exact source: MP:0005041
